Gene list: Neocuproine CTD 00000090
Species: Homo sapiens
Database: Enrichr library DSigDB
Set type: genes related to a drug: targets, kinase assay hits, perturbation signatures and literature links
Resource: http://tanlab.ucdenver.edu/DSigDB/DSigDBv1.0/

Genes (13):
EGFR, ICAM1, IDH1, NOD1, NR2E3, NR5A1, NR5A2, SELE, SLC5A7, SP1, TDP1, TNF, VCAM1
